# TACO1

Organism: Homo sapiens
Source: miEAA, NPInter mature

microRNAs (7):
hsa-miR-103a-2-5p, hsa-miR-154-3p, hsa-miR-376a-3p, hsa-miR-376b-3p, hsa-miR-409-5p, hsa-miR-487a-3p, hsa-miR-615-3p
